adherens junction organization
Mus musculus, miEAA, miRPathDB GO Biological process mature

microRNAs (2):
mmu-miR-1904, mmu-miR-544-3p
